Disease: Fanconi anemia complementation group G
Species: Homo sapiens
Database: Rat Genome Database disease ontology annotations
Description: A Fanconi anemia that has material basis in homozygous or compound heterozygous mutation in the XRCC9 gene on chromosome 9p13.
Identifier: DOID:0111086
Synonyms: FANCG; FANCG-related disorder
Parent terms: is a monogenic disease; is a Fanconi anemia
Evidence codes: IAGP association of genotype and phenotype

Genes annotated directly (1):
- FANCG (FA complementation group G): IAGP from ClinVar; IAGP from OMIM; IAGP from ClinVar PMID:09806548; 15 more
